# vitamin binding

Organism: Sus scrofa
Source: Gene Ontology annotations
Aspect: molecular function
Evidence codes: IBA biological aspect of ancestor; IEA electronic annotation

Binding to a vitamin, one of a number of unrelated organic substances that occur in many foods in small amounts and that are necessary in trace amounts for the normal metabolic functioning of the body.

Genes annotated directly (3):
- GGCX (gamma-glutamyl carboxylase): enables, IBA
- PANK3 (pantothenate kinase 3): enables, IEA
- PYGL (glycogen phosphorylase L): enables, IEA

Further genes annotated to more specific terms (103):
- SLC19A1 (solute carrier family 19 member 1)
- P4HA3 (prolyl 4-hydroxylase subunit alpha 3)
- MTR (5-methyltetrahydrofolate-homocysteine methyltransferase)
- ALAS2 (5'-aminolevulinate synthase 2)
- P4HA2 (prolyl 4-hydroxylase subunit alpha 2)
- RBP4 (retinol binding protein 4)
- P4HTM (prolyl 4-hydroxylase, transmembrane)
- PLOD1 (procollagen-lysine,2-oxoglutarate 5-dioxygenase 1)
- GCAT (glycine C-acetyltransferase)
- CD320 (CD320 molecule)
- TKTL1 (transketolase like 1)
- TCN2 (transcobalamin 2)
- SDS (serine dehydratase)
- PHYKPL (5-phosphohydroxy-L-lysine phospho-lyase)
- SDSL (serine dehydratase like)
- OGFOD2 (2-oxoglutarate and iron dependent oxygenase domain containing 2)
- ALB (albumin)
- FTCD (formimidoyltransferase cyclodeaminase)
- OGDH (oxoglutarate dehydrogenase)
- ALAS1 (aminolevulinate, delta-, synthase 1 pseudogene)
- EGLN1 (egl-9 family hypoxia inducible factor 1)
- OGFOD3 (2-oxoglutarate and iron dependent oxygenase domain containing 3)
- TCN1 (transcobalamin 1)
- EGLN3 (egl-9 family hypoxia inducible factor 3)
- AGXT2 (alanine--glyoxylate aminotransferase 2)
- MTARC2 (mitochondrial amidoxime reducing component 2)
- A0A287ACB9
- THNSL2 (threonine synthase like 2)
- CTH (cystathionine gamma-lyase)
- CBLIF (cobalamin binding intrinsic factor)
- P3H1 (prolyl 3-hydroxylase 1)
- TAT (tyrosine aminotransferase)
- A0A8W4FPX7
- DHTKD1 (dehydrogenase E1 and transketolase domain containing 1)
- CYP2R1 (cytochrome P450 family 2 subfamily R member 1)
- FTCDNL1 (formiminotransferase cyclodeaminase N-terminal like)
- TPK1 (thiamin pyrophosphokinase 1)
- HDC (histidine decarboxylase)
- KYNU (kynureninase)
- HLCS (holocarboxylase synthetase)
- GAD2 (glutamate decarboxylase 2)
- PYGM (glycogen phosphorylase, muscle associated)
- SPTLC1 (serine palmitoyltransferase long chain base subunit 1)
- GOT1L1 (glutamic-oxaloacetic transaminase 1 like 1)
- PPP1R16A
- MOCOS (molybdenum cofactor sulfurase)
- LOC100521486 (putative inactive 1-aminocyclopropane-1-carboxylate synthase-like protein 2)
- VDR (vitamin D receptor)
- GAD1 (glutamate decarboxylase 1)
- SGPL1 (sphingosine-1-phosphate lyase 1)
- NFS1 (NFS1 cysteine desulfurase)
- RAB4B (RAB4B, member RAS oncogene family)
- KYAT3 (kynurenine aminotransferase 3)
- SPTLC3 (serine palmitoyltransferase long chain base subunit 3)
- SGSM2 (small G protein signaling modulator 2)
- PHYH (phytanoyl-CoA 2-hydroxylase)
- ABAT (4-aminobutyrate aminotransferase)
- OGFOD1 (2-oxoglutarate and iron dependent oxygenase domain containing 1)
- PLPBP (pyridoxal phosphate binding protein)
- MTHFS (methenyltetrahydrofolate synthetase)
- RBP1 (retinol binding protein 1)
- RHO (rhodopsin)
- PDXDC1 (pyridoxal dependent decarboxylase domain containing 1)
- GOT1 (glutamic-oxaloacetic transaminase 1)
- PDXK (pyridoxal kinase)
- OGDHL (oxoglutarate dehydrogenase L)
- SHMT1 (serine hydroxymethyltransferase 1)
- RBP3 (retinol binding protein 3)
- PYGB (glycogen phosphorylase B)
- P3H2 (prolyl 3-hydroxylase 2)
- GADL1 (glutamate decarboxylase like 1)
- TKTL2 (transketolase like 2)
- MMAB (metabolism of cobalamin associated B)
- GPT2 (glutamic--pyruvic transaminase 2)
- P3H3 (prolyl 3-hydroxylase 3)
- AGXT (alanine--glyoxylate aminotransferase)
- AADAT (aminoadipate aminotransferase)
- GC (GC vitamin D binding protein)
- OPN5 (opsin 5)
- CBS (cystathionine beta-synthase)
- HACL2 (2-hydroxyacyl-CoA lyase 2)
- GOT2 (glutamic-oxaloacetic transaminase 2)
- SPTLC2 (serine palmitoyltransferase long chain base subunit 2)
- MTARC1 (mitochondrial amidoxime reducing component 1)
- FASN (fatty acid synthase)
- ADH4 (alcohol dehydrogenase 4 (class II), pi polypeptide)
- ABCA4 (ATP binding cassette subfamily A member 4)
- P4HA1 (prolyl 4-hydroxylase subunit alpha 1)
- PLOD3 (procollagen-lysine,2-oxoglutarate 5-dioxygenase 3)
- CSAD (cysteine sulfinic acid decarboxylase)
- PC (pyruvate carboxylase)
- KYAT1 (kynurenine aminotransferase 1)
- MMUT (methylmalonyl-CoA mutase)
- DDC (dopa decarboxylase)
- CYP2W1 (cytochrome P450 family 2 subfamily W member 1)
- HACL1 (2-hydroxyacyl-CoA lyase 1)
- SHMT2 (serine hydroxymethyltransferase 2)
- LOC110261667 (glutamate decarboxylase 1-like)
- ETNPPL (ethanolamine-phosphate phospho-lyase)
- PLOD2 (procollagen-lysine,2-oxoglutarate 5-dioxygenase 2)
- ACCS (1-aminocyclopropane-1-carboxylate synthase homolog (inactive))
- AFM (afamin)
- OAT (ornithine aminotransferase)

Identifier: GO:0019842
Parent terms: is a small molecule binding
Child terms with annotated genes: vitamin D binding (3); folic acid binding (4); vitamin E binding (1); biotin binding (2); retinal binding (5); retinol binding (5); thiamine binding (1); thiamine pyrophosphate binding (7); phosphopantetheine binding (1); L-ascorbic acid binding (17); cobalamin binding (7); vitamin B6 binding (53)
